Organism: Rattus norvegicus
Source: Rat Genome Database disease ontology annotations
Evidence codes: ISO sequence orthology

Genes annotated directly (2):
- RT1-Bb (RT1 class II, locus Bb): ISO PMID:19927159
- RT1-Db1 (RT1 class II, locus Db1): ISO PMID:19927159

Disease: Idiopathic Hypersomnolence
A sleep disorder of central nervous system origin characterized by prolonged nocturnal sleep and periods of daytime drowsiness. Affected individuals experience difficulty with awakening in the morning and may have associated sleep drunkenness, automatic behaviors, and memory disturbances. This condition differs from narcolepsy in that daytime sleep periods are longer, there is no association with CATAPLEXY, and the multiple sleep latency onset test does not record sleep-onset rapid eye movement sleep. (From Chokroverty, Sleep Disorders Medicine, 1994, pp319-20; Psychiatry Clin Neurosci 1998 Apr:52(2):125-129)
Identifier: DOID:9004735
Synonyms: Idiopathic Central Nervous System Hypersomnolence; Idiopathic CNS Hypersomnolence; Idiopathic Hypersomnia; Idiopathic Hypersomnias
Parent terms: is a recurrent hypersomnia
